EphA2/EPHA2
Homo sapiens, PTMsigDB

Category: kinase substrate sites curated by PhosphoSitePlus

Substrates and sites (4):
- GLO1 (glyoxalase I): Y136
- EPHA2 (EPH receptor A2): Y921; Y575; Y694; Y628; Y772; Y960; Y588; Y594; Y735
- CLDN4 (claudin 4): Y208
- YES1 (YES proto-oncogene 1, Src family tyrosine kinase): Y426
